# MP_ABNORMAL_COCHLEAR_INNER_HAIR_CELL_MORPHOLOGY

Organism: Mus musculus
Source: MSigDB 2026.2.Mm, Mammalian Phenotype Ontology

any structural anomaly in the sensory cells of the organ of Corti which are in synaptic contact with sensory as well as efferent fibers of the auditory nerve; there is a single row of flask-shaped inner hair cells tightly surrounded by supporting interphalangeal cells; the apical end of each cell is anchored to the cuticular plate and about 100 stereocilia arranged in a more or less linear (or shallow) U-shaped pattern extend from the cell's surface through the cuticular plate into the endolymphic space inferior to the tectorial membrane

Members (127):
- Clic5 (chloride intracellular channel 5)
- Jag2 (jagged 2)
- Chd7 (chromodomain helicase DNA binding protein 7)
- Vangl2 (VANGL planar cell polarity 2)
- Emx2 (empty spiracles homeobox 2)
- Sod1 (superoxide dismutase 1, soluble)
- Atp2b2 (ATPase, Ca++ transporting, plasma membrane 2)
- Ptprq (protein tyrosine phosphatase receptor type Q)
- Msrb3 (methionine sulfoxide reductase B3)
- Lmx1a (LIM homeobox transcription factor 1 alpha)
- Slc12a6 (solute carrier family 12, member 6)
- Tmprss3 (transmembrane protease, serine 3)
- Elmod3 (ELMO/CED-12 domain containing 3)
- Cdh23 (cadherin related 23 (otocadherin))
- Myo6 (myosin VI)
- Gabra5 (gamma-aminobutyric acid type A receptor subunit alpha 5)
- Slc17a8 (solute carrier family 17 (sodium-dependent inorganic phosphate cotransporter), member 8)
- Ripor2 (RHO family interacting cell polarization regulator 2)
- Cacna1d (calcium channel, voltage-dependent, L type, alpha 1D subunit)
- Fscn2 (fascin actin-bundling protein 2)
- Pax8 (paired box 8)
- Kcnq1 (potassium voltage-gated channel, subfamily Q, member 1)
- Fzd4 (frizzled class receptor 4)
- Fgfr1 (fibroblast growth factor receptor 1)
- Myo3a (myosin IIIA)
- Pcdh15 (protocadherin 15)
- Grxcr1 (glutaredoxin, cysteine rich 1)
- Cys1 (cystin 1)
- Apoe (apolipoprotein E)
- Casp3 (caspase 3)
- Sec24b (SEC24 homolog B, COPII coat complex component)
- Eps8l2 (EPS8-like 2)
- Fgf20 (fibroblast growth factor 20)
- Klhl18 (kelch-like 18)
- Wfs1 (wolframin ER transmembrane glycoprotein)
- Slc7a14 (solute carrier family 7 (cationic amino acid transporter, y+ system), member 14)
- Map3k1 (mitogen-activated protein kinase kinase kinase 1)
- Marveld2 (MARVEL (membrane-associating) domain containing 2)
- Mkks (McKusick-Kaufman syndrome)
- Kcnj10 (potassium inwardly-rectifying channel, subfamily J, member 10)
- Osbpl2 (oxysterol binding protein-like 2)
- Gfi1 (growth factor independent 1 transcription repressor)
- Ush1c (USH1 protein network component harmonin)
- Slc19a2 (solute carrier family 19 (thiamine transporter), member 2)
- Ndp (Norrie disease (pseudoglioma) (human))
- Cdc14a (CDC14 cell division cycle 14A)
- Hes1 (hes family bHLH transcription factor 1)
- Wbp2 (WW domain binding protein 2)
- Slc26a4 (solute carrier family 26, member 4)
- Hes5 (hes family bHLH transcription factor 5)
- Triobp (TRIO and F-actin binding protein)
- Rdx (radixin)
- Barhl1 (BarH like homeobox 1)
- Tmem43 (transmembrane protein 43)
- Tmc1 (transmembrane channel-like gene family 1)
- Cib2 (calcium and integrin binding family member 2)
- Slc26a5 (solute carrier family 26, member 5)
- Chrna9 (cholinergic receptor, nicotinic, alpha polypeptide 9)
- Cdkn1b (cyclin dependent kinase inhibitor 1B)
- P2rx2 (purinergic receptor P2X, ligand-gated ion channel, 2)
- Srrm4 (serine/arginine repetitive matrix 4)
- Lrrn1 (leucine rich repeat protein 1, neuronal)
- Tprn (taperin)
- Slc44a2 (solute carrier family 44, member 2)
- Nfkb1 (nuclear factor of kappa light polypeptide gene enhancer in B cells 1, p105)
- Usp53 (ubiquitin specific peptidase 53)
- Gpsm2 (G-protein signalling modulator 2 (AGS3-like, C. elegans))
- Ntrk3 (neurotrophic tyrosine kinase, receptor, type 3)
- Hr (Hr, lysine demethylase and nuclear receptor corepressor)
- Psap (prosaposin)
- Eya1 (EYA transcriptional coactivator and phosphatase 1)
- Six1 (sine oculis-related homeobox 1)
- Nptn (neuroplastin)
- Rest (RE1-silencing transcription factor)
- Plscr5 (phospholipid scramblase family, member 5)
- Mctp1 (multiple C2 domains, transmembrane 1)
- Pls1 (plastin 1 (I-isoform))
- Adgrv1 (adhesion G protein-coupled receptor V1)
- Tomt (transmembrane O-methyltransferase)
- Esr2 (estrogen receptor 2 (beta))
- Chrna10 (cholinergic receptor, nicotinic, alpha polypeptide 10)
- Ush1g (USH1 protein network component sans)
- Acan (aggrecan)
- Atoh1 (atonal bHLH transcription factor 1)
- Ptk7 (PTK7 protein tyrosine kinase 7)
- Cldn14 (claudin 14)
- Nog (noggin)
- Ercc6 (excision repair cross-complementing rodent repair deficiency, complementation group 6)
- Espn (espin)
- Scrib (scribbled planar cell polarity)
- Whrn (whirlin)
- Slc1a3 (solute carrier family 1 (glial high affinity glutamate transporter), member 3)
- Ocm (oncomodulin)
- Tmtc4 (transmembrane and tetratricopeptide repeat containing 4)
- Gjb6 (gap junction protein, beta 6)
- Gabrb3 (GABRB3, gamma-aminobutyric acid type A receptor subunit beta 3)
- Synj2 (synaptojanin 2)
- Pou4f3 (POU domain, class 4, transcription factor 3)
- Clrn1 (clarin 1)
- Bsn (bassoon)
- Col11a1 (collagen, type XI, alpha 1)
- Atp8b1 (ATPase, class I, type 8B, member 1)
- Ildr1 (immunoglobulin-like domain containing receptor 1)
- Lhfpl5 (lipoma HMGIC fusion partner-like 5)
- Otof (otoferlin)
- Myo15a (myosin XVA)
- Baiap2l2 (BAI1-associated protein 2-like 2)
- Kcne1 (potassium voltage-gated channel, Isk-related subfamily, member 1)
- Klc2 (kinesin light chain 2)
- Slc4a7 (solute carrier family 4, sodium bicarbonate cotransporter, member 7)
- Slitrk6 (SLIT and NTRK-like family, member 6)
- Jag1 (jagged 1)
- Tub (TUB bipartite transcription factor)
- Pknox2 (Pbx/knotted 1 homeobox 2)
- Nr2f1 (nuclear receptor subfamily 2, group F, member 1)
- Cdkn2d (cyclin dependent kinase inhibitor 2D)
- Gata3 (GATA binding protein 3)
- Calca (calcitonin/calcitonin-related polypeptide, alpha)
- Slc12a2 (solute carrier family 12, member 2)
- Gpx1 (glutathione peroxidase 1)
- Igf1r (insulin-like growth factor I receptor)
- Myo7a (myosin VIIA)
- Kcnma1 (potassium large conductance calcium-activated channel, subfamily M, alpha member 1)
- Ercc8 (excision repaiross-complementing rodent repair deficiency, complementation group 8)
- Gabrb2 (gamma-aminobutyric acid type A receptor subunit beta 2)
- Prps1 (phosphoribosyl pyrophosphate synthetase 1)
- Scarb2 (scavenger receptor class B, member 2)

Exact source: MP:0004393
